Organism: Mus musculus
Source: miEAA, miRPathDB GO Biological process mature

microRNAs (10):
- mmu-miR-135a-5p
- mmu-miR-135b-5p
- mmu-miR-23a-3p
- mmu-miR-23b-3p
- mmu-miR-3078-5p
- mmu-miR-449b
- mmu-miR-449c-5p
- mmu-miR-511-5p
- mmu-miR-532-5p
- mmu-miR-582-5p

microRNA set: regulation of signaling receptor activity
